membrane curvature sensor activity
Drosophila melanogaster, Gene Ontology annotations

Preferential binding of proteins on curved membranes. The binding to curved membranes by insertion (aka wedging) to curved membranes is mediated by both the hydrophobic and hydrophilic faces of the helix of membrane curvature sensing (MCS) proteins.

Identifier: GO:0140090
Parent terms: is a molecular sensor activity
Aspect: molecular function
Evidence codes: IBA biological aspect of ancestor; ISS sequence or structural similarity

Genes annotated directly (2):
- ICA69 (Islet cell autoantigen 69 kDa): enables, IBA
- PICK1 (Protein interacting with C kinase 1): enables, ISS PMID:29768204
